flagellated sperm motility
Xenopus laevis, Gene Ontology annotations

The directed, self-propelled movement of a cilium (aka flagellum) that contributes to the movement of a flagellated sperm.

Identifier: GO:0030317
Synonyms: flagellated sperm movement; sperm flagellum movement; sperm flagellum movement involved in flagellated sperm motility; sperm flagellum movement involved in flagellated sperm movement
Parent terms: is a cilium-dependent cell motility; is a cilium movement involved in cell motility; is a sperm motility
Child terms with annotated genes: sperm flagellum assembly (4)
Aspect: biological process
Evidence codes: IEA electronic annotation; ISS sequence or structural similarity

Genes annotated directly (2):
- dnaaf11.L (dynein axonemal assembly factor 11 L homeolog): acts upstream of or within, ISS
- ints13.S (integrator complex subunit 13 S homeolog): acts upstream of or within, ISS

Genes annotated directly: acts upstream of or within, IEA (4):
cep78.L, cfap107.L, cfap68.L, dnah1.L

Further genes annotated to more specific terms (4):
- cfap44.L (cilia and flagella associated protein 44 L homeolog)
- dnah12.L (dynein, axonemal, heavy chain 12 L homeolog)
- dnali1.S (dynein axonemal light intermediate chain 1 S homeolog)
- yif1b.L (Yip1 interacting factor homolog B, membrane trafficking protein L homeolog)
